# insulin receptor substrate binding

Organism: Xenopus laevis
Source: Gene Ontology annotations
Aspect: molecular function
Evidence codes: IEA electronic annotation; ISS sequence or structural similarity

Binding to an insulin receptor substrate (IRS) protein, an adaptor protein that bind to the transphosphorylated insulin and insulin-like growth factor receptors, are themselves phosphorylated and in turn recruit SH2 domain-containing signaling molecules to form a productive signaling complex.

Genes annotated directly (8):
- grb2.S (growth factor receptor bound protein 2 S homeolog): enables, ISS
- pik3r1.S (phosphoinositide-3-kinase regulatory subunit 1 S homeolog): enables, ISS
- insr.L (insulin receptor L homeolog): enables, IEA; ISS
- insrr.S (insulin receptor related receptor S homeolog): enables, IEA
- insrr.L (insulin receptor related receptor L homeolog): enables, IEA
- igf1r.S (insulin like growth factor 1 receptor S homeolog): enables, IEA; ISS
- igf1r.L (insulin like growth factor 1 receptor L homeolog): enables, IEA
- grb2.L (growth factor receptor bound protein 2 L homeolog): enables, ISS

Identifier: GO:0043560
Synonyms: insulin receptor substrate [protein] binding; IRS [protein] binding; IRS binding
Parent terms: is a protein binding
